Phenotype: abnormal splenocyte physiology
Species: Mus musculus
Database: Mouse Genome Informatics, Mammalian Phenotype annotations of single-gene genotypes
Description: any functional anomaly of a cell of the spleen
Identifier: MP:0009333
Synonyms: abnormal spleen cell physiology
Parent terms: is a abnormal hematopoietic system physiology; is a abnormal spleen physiology
Child terms with annotated genes: abnormal splenocyte proliferation (33); abnormal splenocyte apoptosis (19)

Genes whose perturbation gives this phenotype (16):
- Abl1 (Abl proto-oncogene 1, non-receptor tyrosine kinase): Abl1<m1>/Abl1<m1> PMID:8806812
- Akap13 (A kinase anchor protein 13): Akap13<tm1Segj>/Akap13<+> PMID:19211510
- Ccr4 (C-C motif chemokine receptor 4): Ccr4<tm1Pwr>/Ccr4<tm1Pwr> PMID:10811868
- Cd99 (CD99 antigen): Cd99<Gt(Ayu21-B6T44)Imeg>/Cd99<Gt(Ayu21-B6T44)Imeg> PMID:22350746
- Csf1 (colony stimulating factor 1 (macrophage)): Csf1<op>/Csf1<op> PMID:8045348
- Cx3cr1 (C-X3-C motif chemokine receptor 1): Cx3cr1<tm1Zm>/Cx3cr1<tm1Zm> PMID:12600915
- H2-Aa (histocompatibility 2, class II antigen A, alpha): H2-Aa<b-tm1Blt>/H2-Aa<b-tm1Blt> PMID:8398989
- Ibtk (inhibitor of Bruton agammaglobulinemia tyrosine kinase): Ibtk<Gt(XF224)Byg>/Ibtk<Gt(XF224)Byg> PMID:21482705
- Il13 (interleukin 13): Il13<tm2Anjm>/Il13<tm2Anjm> PMID:11745342; Il4/Il13<tm3Anjm>/Il4/Il13<tm3Anjm> PMID:11745342; Il4/Il13<tm3Anjm>/Il4/Il13<tm3Anjm> PMID:10679097
- Il4 (interleukin 4): Il4/Il13<tm3Anjm>/Il4/Il13<tm3Anjm> PMID:11745342; Il4/Il13<tm3Anjm>/Il4/Il13<tm3Anjm> PMID:10679097; Il4<tm2Nnt>/Il4<tm2Nnt> PMID:10679097
- Itfg2 (integrin alpha FG-GAP repeat containing 2): Itfg2<Gt(OST215121)Lex>/Itfg2<Gt(OST215121)Lex> PMID:23997217
- Mims2 (mitochondrial inner membrane scaffold 2): Fam210b<em1Cya>/Fam210b<em1Cya> PMID:39000360
- Nfe2l2 (nuclear factor, erythroid derived 2, like 2): Nfe2l2<tm1Ywk>/Nfe2l2<tm1Ywk> PMID:15210949
- Prdm1 (PR domain containing 1, with ZNF domain): Prdm1<tm1.1Liz>/Prdm1<tm1.1Liz> PMID:20715164
- Rcbtb2 (regulator of chromosome condensation (RCC1) and BTB (POZ) domain containing protein 2): Rcbtb2<tm1.1Xyw>/Rcbtb2<tm1.1Xyw> PMID:26291700
- Tyk2 (tyrosine kinase 2): Tyk2<tm1Shmd>/Tyk2<tm1Shmd> PMID:11070174

Further genes annotated to more specific terms (48):
Apex2, Bcl2, Bcl2l11, Bmi1, Braf, Casp9, Cbx2, Ccne1, Ccr2, Cd247, Cd28, Cdkn2a, Chi3l1, Crlf2, Ctc1, Cxcl10, Eef1e1, Ets1, Flg, Ifng, Ifngr1, Il2, Klf13, Mlf1, Mtor,
Ncoa3, Nfkb2, Ntan1, Oprm1, Polb, Pomc, Prkcq, Ptpn6, Rnf128, Sigirr, Slc40a1, Steap3, Ticam1, Timd4, Tlr2, Tlr7, Tlx1, Tnfrsf9, Tnfsf14, Trp53, Usp4, Vdr, Wt1
